Folate Alcohol And Cancer Pathway Hypotheses WP1589
Homo sapiens, Enrichr library WikiPathway 2023 Human

Set type: genes taking part in a curated pathway
Resource: https://www.wikipathways.org/

Genes (9):
- CBS (cystathionine beta-synthase)
- MTHFR (methylenetetrahydrofolate reductase)
- MTR (5-methyltetrahydrofolate-homocysteine methyltransferase)
- CREB1 (cAMP responsive element binding protein 1)
- CEBPB (CCAAT enhancer binding protein beta)
- CYP2E1 (cytochrome P450 family 2 subfamily E member 1)
- ADH5 (alcohol dehydrogenase 5 (class III), chi polypeptide)
- ALDH1A1 (aldehyde dehydrogenase 1 family member A1)
- ALDH1L1 (aldehyde dehydrogenase 1 family member L1)
